Disease: retinal telangiectasia
Species: Rattus norvegicus
Database: Alliance of Genome Resources disease annotations
Description: A group of rare, idiopathic, congenital retinal vascular anomalies affecting the retinal capillaries. It is characterized by dilation and tortuosity of retinal vessels and formation of multiple aneurysms, with different degrees of leakage and exudates emanating from the blood vessels.
Identifier: DOID:7736
Synonyms: retinal telangiectases; retinal telangiectasis
Parent terms: is a telangiectasis; is a retinal vascular disease
Evidence codes: IAGP association of genotype and phenotype; IEA electronic annotation

Associated genes (3):
- Vegfa (vascular endothelial growth factor A): marker via orthology, IEA based on VEGFA (Hsa)
- Crb1 (crumbs cell polarity complex component 1): implicated, IAGP PMID:25878282; IAGP (Crb1<m1>) PMID:25878282
- Kdr (kinase insert domain receptor): marker via orthology, IEA based on KDR (Hsa)
